positive regulation of adenylate cyclase activity involved in g-protein coupled receptor signaling pathway
Homo sapiens, Harmonizome dataset GO Biological Process Annotations

Any process that increases the frequency, rate or extent of adenylate cyclase (AC) activity that is an integral part of a G-protein coupled receptor signaling pathway. (Gene Ontology, GO_0010579)

Link: http://amigo.geneontology.org/amigo/term/GO:0010579
Set type: biological process
Association: gene-biological process associations from curated gene annotations
Measurement: association by literature curation

Genes (27):
ADCYAP1 ADORA2A CHRM1 CHRM2 CHRM3 CHRM4 CHRM5 CRHR1 DRD1 DRD3 DRD4 DRD5 GPER1 GPR161 GPR21 GPR52 HRH1 HRH2 HRH3 HRH4 HTR4 TAAR1 TAAR2 TAAR5 TAAR6
TAAR8 VIP
